GO term: positive regulation of natural killer cell chemotaxis
Species: Rattus norvegicus
Database: Gene Ontology annotations
Description: Any process that activates or increases the frequency, rate or extent of natural killer cell chemotaxis.
Identifier: GO:2000503
Parent terms: is a positive regulation of lymphocyte chemotaxis; is a regulation of natural killer cell chemotaxis
Regulates: positively regulates natural killer cell chemotaxis
Aspect: biological process
Evidence codes: IEA electronic annotation; ISO sequence orthology; ISS sequence or structural similarity

Genes annotated directly (6):
- Cxcl14 (C-X-C motif chemokine ligand 14): acts upstream of or within, ISO
- Ccl4 (C-C motif chemokine ligand 4): involved in, ISO
- Ccl3 (C-C motif chemokine ligand 3): involved in, ISS; ISO
- Xcl1 (X-C motif chemokine ligand 1): involved in, ISO
- Ccl5 (C-C motif chemokine ligand 5): involved in, ISO
- Ccl7 (C-C motif chemokine ligand 7): involved in, IEA; ISO
